Set: TG(18:1(11Z)/20:0/20:4(8Z,11Z,14Z,17Z))
Species: Homo sapiens
Database: Harmonizome dataset HMDB Metabolites of Enzymes
Link: http://www.hmdb.ca/metabolites/HMDB49172
Set type: metabolite
Association: protein-metabolite associations by manual literature curation
Measurement: association by literature curation

Genes (34):
CD36, DGAT1, MOGAT3, LPL, APOB, CEL, CPT1B, PNLIPRP2, APOA4, PNLIP, CES1, MOGAT2, APOA1, PNPLA3, PNPLA4, DGAT2, APOE, LIPA, MGLL, CPT1A, MOGAT1, LIPE, CPT2, PNLIPRP1, LIPC,
APOA5, APOC3, P4HB, SLC27A1, PLB1, LIPF, LIPG, MTTP, CETP
